Compound: Tetracaine hydrochloride
Species: Homo sapiens
Database: DSigDB
Evidence: PubChem bioassay activity

Targets (1):
- TDP1 (tyrosyl-DNA phosphodiesterase 1): Potency 12.9953 uM
